Organism: Homo sapiens
Source: Harmonizome dataset COMPARTMENTS Text-mining Protein Localization Evidence Scores
Set type: cellular component
Association: protein-cellular component associations from automated text-mining of biomedical literature
Measurement: association by text-mining

Genes (163):
CFTR, CLCN3, CLCA1, CLCA2, CLCA4, CLCNKB, ANO1, CLCN2, P2RY2, SLC12A1, GABBR1, BEST1, SLC12A3, KCNJ1, DNAH8, BSND, ANO2, BEST4, SLC12A7, BEST2, KCNN4, CLCN1, KCNMA1, ITGA2, CLCN5,
CALM3, CALM2, CALM1, CLEC19A, ANO10, BEST3, SLC12A6, ANO9, SLC26A9, CLCN6, ANO6, KCNQ1, NHERF1, CLNS1A, HTR2C, VIP, TTYH3, CLCNKA, AVP, FXYD1, PRKG1, KNG1, ABCB1, SLC26A3, ANO5,
CSN3, SLC26A7, IL2RG, EDN1, ANO4, ADCY2, HTR3A, PRKG2, PSCA, SLC26A6, ANO7, MBD5, TALDO1, OR2AG1, NHERF2, SGK1, CRYGD, KCNC4, GLRA3, IL9, ATP12A, ATP4A, CHD4, PTGDS, TTYH1,
CLCN7, KCNJ2, CLEC2B, SCNN1A, CLCN4, ANO3, TBXA2R, CA2, NTS, SLC12A5, KCNK1, ADRB2, KCNK5, P2RY6, GPR135, GUCY2C, MGAM, KCNC1, INS, PTGER2, SLC26A2, ABCC8, A4GALT, ALPG, ALPL,
ALPP, NPR1, KCNN2, LEO1, VDAC1, PDP1, TAC1, TNF, IL32, SLC8A1, KCNC2, NPR2, TBXAS1, PLA2G1B, RNGTT, SRD5A2, HCN2, CNGA2, WNK1, RACK1, LINS1, TXNDC9, PTAFR, NHERF4, NPPA,
GLRA1, PTPN3, GCG, KCNK6, PHF12, GLDN, TRNAU1AP, PDE9A, CHRNA4, CACNA1S, RPIA, TRPV1, PTGFR, ADCYAP1, KLHL17, FXYD3, REN, GNAQ, SLC4A2, SP8, WWP2, GYG1, KCNA5, NPPC, TNFSF13B,
SIM2, SLC6A3, EDNRA, TJP1, IL13, OSTM1, PLCG1, PTPRD, UBIAD1, CAMK2G, FGF1, VEGFA, CCL2

Gene set: chloride channel complex
An ion channel complex through which chloride ions pass. (Gene Ontology, GO_0034707)
